Disease: autosomal recessive early-onset Parkinson disease 7
Species: Homo sapiens
Database: GenCC gene-disease validity submissions
Identifier: MONDO:0011658

Genes (1):
- PARK7 (Parkinsonism associated deglycase): moderate (autosomal recessive, Ambry Genetics); strong (autosomal recessive, Genomics England PanelApp); strong (autosomal recessive, Labcorp Genetics (formerly Invitae)) PMID:12446870 PMID:12891685
